Curated Gene Ontology annotations of one organism
Evidence codes: ISS sequence or structural similarity

cytoplasm (cellular component, GO:0005737)
- SRY (Sex-determining region Y protein): located in, ISS

mitochondrial inner membrane (cellular component, GO:0005743)
- MT-CYB (Cytochrome b): located in, ISS

nuclear speck (cellular component, GO:0016607)
- SRY: located in, ISS

nucleus (cellular component, GO:0005634)
- SRY: located in, ISS

Organism: Orcaella brevirostris
